Organism: Mus musculus
Source: miEAA, GO Annotations mature

microRNAs (1):
mmu-miR-155-5p

microRNA set: negative regulation of phagocytosis (GO:0050765)
